Organism: Arabidopsis thaliana
Source: miEAA, GO Annotations indirect mature

microRNAs (1):
ath-miR159a

microRNA set: anther wall tapetum morphogenesis (GO:0048655)
